Organism: Mus musculus
Source: Mouse Genome Informatics, Mammalian Phenotype annotations of single-gene genotypes

Genes whose perturbation gives this phenotype (22):
- Grk1 (G protein-coupled receptor kinase 1): Grk1<tm1Citb>/Grk1<tm1Citb> PMID:10097103
- Prom1 (prominin 1): Prom1<tm1Pec>/Prom1<tm1Pec> PMID:19228982
- Pde6b (phosphodiesterase 6B, cGMP, rod receptor, beta polypeptide): Pde6b<rd10>/Pde6b<rd10> PMID:17267005
- Tlr4 (toll-like receptor 4): Tlr4<lps-del>/Tlr4<lps-del> PMID:18981228
- Cngb1 (cyclic nucleotide gated channel beta 1): Cngb1<tm1Sjpi>/Cngb1<tm1Sjpi> PMID:19339551
- Egflam (EGF-like, fibronectin type III and laminin G domains): Egflam<tm1Tfir>/Egflam<tm1Tfir> PMID:18641643
- Mp (micropinna microphthalmia): Mp/Mp<+> PMID:24348270; Mp/Mp PMID:24348270
- Atxn7 (ataxin 7): Atxn7<tm1Hzo>/Atxn7<+> PMID:16494529
- Ccdc66 (coiled-coil domain containing 66): Ccdc66<Gt(E021F10)Wrst>/Ccdc66<Gt(E021F10)Wrst> PMID:21680557
- Gnb3 (guanine nucleotide binding protein (G protein), beta 3): Gnb3<tm1(KOMP)Vlcg>/Gnb3<tm1(KOMP)Vlcg> PMID:22895717
- Myo7a (myosin VIIA): Myo7a<sh1-11J>/Myo7a<sh1-11J> PMID:21447681
- Pde6d (phosphodiesterase 6D, cGMP-specific, rod, delta): Pde6d<tm1.1Wbae>/Pde6d<tm1.1Wbae> PMID:17496142
- Cabp4 (calcium binding protein 4): Cabp4<tm1Kpal>/Cabp4<tm1Kpal> PMID:15452577
- Gja10 (gap junction protein, alpha 10): Gja10<tm2(Hbegf/EGFP)Kwi>/Gja10<+> PMID:22855819
- Impg2 (interphotoreceptor matrix proteoglycan 2): Impg2<em1Xjz>/Impg2<em1Xjz> PMID:32242237
- Erc2 (ELKS/RAB6-interacting/CAST family member 2): Erc2<tm1Toh>/Erc2<tm1Toh> PMID:22933801
- Spata7 (spermatogenesis associated 7): Spata7<tm1Mrd>/Spata7<tm1Mrd> PMID:25398945
- Lamb2 (laminin, beta 2): Lamb2<tm1Jrs>/Lamb2<tm1Jrs> PMID:10531444
- Agtpbp1 (ATP/GTP binding protein 1): Agtpbp1<pcd>/Agtpbp1<pcd> PMID:21824473
- Bsn (bassoon): Bsn<tm1Gund>/Bsn<tm1Gund> PMID:22933801
- rd22: rd22/rd22
- Reep6 (receptor accessory protein 6): Reep6<em2Ruch>/Reep6<em2Ruch> PMID:28475715

Further genes annotated to more specific terms (62):
Stra6, rd26, Rpgr, Asrgl1, Rom1, Rtbdn, Rho, Pank2, Slc24a1, Rpe65, Rdh12, Gngt1, Mfsd2a, Cyp4v3, Ctnna1, Prcd, Fam151b, Fos, Mitf, Chd7, Atoh7, Lrat, Sdccag8, Ptpn6, Epg5,
Cerkl, Nrl, Rorb, Bbs2, Cep290, Lpcat1, Aipl1, Sema4a, rd25, C1qtnf5, Cln8, Lztfl1, Epor, Ntrk2, hug, Gnat1, Ubb, Msi1, Bsg, rd21, Crx, Pex1, Mapk8, Elovl4, Sag,
Rp1l1, Fmr1, Cnga1, Rp1, Prph2, Kcnv2, Rd3, Mef2d, Cacna1f, rd24, Samd7, Mertk

Phenotype: abnormal retina rod cell morphology
any structural anomaly of one of the photoreceptor cell types of the vertebrate retina, in which the photopigment is in stacks of membranous disks separate from the outer cell membrane; rods are more sensitive to light than cones, but rod mediated vision has less spatial and temporal resolution than cone vision
Identifier: MP:0001005
Synonyms: abnormal retinal rod cell morphology
Parent terms: is a abnormal retina photoreceptor morphology
Child terms with annotated genes: retina rod cell degeneration (36); increased retina rod cell number (1); decreased retina rod cell number (16); abnormal retina rod cell inner segment morphology (5); abnormal retina rod cell outer segment morphology (31)
